Organism: Caenorhabditis elegans
Source: Gene Ontology annotations
Aspect: biological process
Evidence codes: IEA electronic annotation

Genes annotated directly: involved in, IEA (4):
T05F1.8, C33F10.12, C14C10.1, F01G4.6

GO term: mitochondrial phosphate ion transmembrane transport
The process in which a phosphate ion is transported across a mitochondrial membrane, into or out of the mitochondrion.
Identifier: GO:1990547
Parent terms: is a phosphate ion transmembrane transport
